# Polr2f (polymerase (RNA) II (DNA directed) polypeptide F)

Organism: Mus musculus
Source: RegNetwork

Targets (186):
Adcy1, Adcy10, Adcy2, Adcy3, Adcy4, Adcy5, Adcy6, Adcy7, Adcy8, Adcy9, Ak3, Banf1, Bdp1, Brf1, Brf2, Brix1, C80913, Ccar1, Ccnh, Ccnt1, Cdc40, Cdk7, Clp1, Cpsf1, Cpsf2,
Cpsf3, Cpsf7, Cstf2, Cstf3, Ctdp1, Ctps1, Ctps2, Dgcr8, Dhx38, Dhx9, Dkc1, Drosha, Eef2, Eftud2, Eif6, Ell, Eloa, Elob, Eloc, Emg1, Entpd1, Entpd2, Entpd3, Entpd8, Ercc2,
Ercc3, Ercc5, Ercc6, Ercc8, Gch1, Gtf2a1, Gtf2b, Gtf2e1, Gtf2f1, Gtf2f2, Gtf2h3, Gtf2h4, Gtf3c1, Gtf3c3, Gtf3c4, Gucy1a1, Gucy1a2, Gucy1b1, Gucy1b2, Gucy2c, Gucy2d, Gucy2e, Gucy2f, Hnrnpa0, Hnrnpa2b1,
Hnrnpf, Hnrnpu, Hnrnpul1, Imp3, Itpa, Lsm2, Lzts1, Mettl3, Mnat1, Mocs1, Mrpl11, Ncbp1, Ncbp2, Nelfb, Nelfe, Nfib, Nhp2, Nip7, Nme1, Nme2, Nme3, Nme4, Nme5, Nme6, Nme7,
Npr1, Npr2, Ntpcr, Nudt2, Pcbp1, Pcbp2, Pklr, Pkm, Pnpt1, Polr1a, Polr1b, Polr1c, Polr1h, Polr2b, Polr2d, Polr2e, Polr2g, Polr2h, Polr2i, Polr2j, Polr2k, Polr2l, Polr3a, Polr3b, Polr3d,
Polr3e, Polr3f, Polr3g, Polr3h, Polr3k, Prpf4, Prpf6, Prpf8, Rbm5, Rngtt, Rnmt, Rpl19, Rpl23, Rpl37, Rpl37a, Rpl8, Rplp0, Rps15, Rpsa, Sf3a1, Sf3a3, Sf3b1, Sf3b2, Sf3b3, Sf3b4,
Sf3b5, Sf3b6, Smc1a, Snapc1, Snapc2, Snapc3, Snrnp200, Snrnp40, Snrnp70, Snrpa1, Snrpd1, Snrpd3, Snrpf, Snrpg, Snu13, Srsf1, Srsf11, Srsf6, Srsf9, Ssb, Sugp1, Supt4a, Supt5, Taf1, Taf4,
Taf6, Taf9, Tbp, Tcea1, U2af1, U2af2, Upf3b, Uqcc2, Wdr74, Xab2, Zfp143
